Organism: Homo sapiens
Source: GTRD 20.06 (part 3 of 10)
Method: at least one ChIP-seq meta-cluster of the factor in the promoter, -1000 to +100 bp from the transcription start site

Bound genes, continued:
SCARNA16, GTF2A1L, ENSG00000253394, CDC37, ARL14EP, ZNF48, AC103591.3, C17orf75, TOMM20L, ENSG00000250031, NRDC, RPS15P4, ENSG00000229715, CLEC16A, POLR2J4, AL356740.1, ASPHD2, LOC124904522, PLAGL1, C1QTNF12, CAMK2G, ITFG2, DENND2B, ENSG00000220871, ENSG00000223398,
ENSG00000231643, LANCL2, ENSG00000250538, EPHA3, MIA3, FAM9A, AC051619.7, ENSG00000226330, TUSC1, ENSG00000258425, SRPRB, ENSG00000196085, SNORA38, ENSG00000279259, SFT2D3, LINC03235, NIPAL3, RASD1, TMEM270, NAPB, ICAM2, SLC9A3, ENSG00000213778, EVI5, AC006213.2,
ENSG00000228667, PROSER1, ADPRM, ENSG00000234773, LRRC37A15P, SCN9A, AL161937.1, AIMP1, LINC01671, LINC01756, RPS28P5, PRKCE, AP4S1, LGALS3, ENSG00000283142, FOXP1, LINC01606, POLR2K, ENSG00000219681, TTC23L, AQP5-AS1, CALM3, ENSG00000216723, SVIL-AS1, RTN4RL1,
MT-TG, ENSG00000258666, CTNNA1, LINC03064, BNIP3, LOC100420325, DPYD, RRS1-DT, RFX6, IGF1, KCNA4, RPTOR, ENSG00000257287, SOD1, RARS2, RPS15, ENSG00000234800, ENSG00000279986, JAZF1, CISD1, AC138932.5, SNORA78, ENSG00000235554, PSMG1, PHF24,
ENSG00000253395, TNFRSF25, ENSG00000255899, ZNF648, CNOT6L, BCL2L13, DOCK11, ENSG00000130703, M6PR, HRK, MYC, AP1G1, VPS39, AL121829.2, MED30, AIM2, ATP6V1A, CMPK2, SUGCT, ENSG00000233437, ENSG00000251537, UBE3A, AEBP1, SLC7A11-AS1, FAM133B,
AC020743.1, ACSM1, CA9, ENSG00000236053, NBPF3, ENSG00000253691, AC010654.1, STAU1, ADRA2B, MPHOSPH8, TFIP11-DT, ENSG00000259288, RPL13, GATAD2A, GLIPR1, PPP4R1, PPP1R37, ENOX2, ZCCHC10P1, ZBTB7B, TMCC2, ATG4B, AF001548.1, LOC124907725, RABL2B,
TIRAP, ENSG00000257883, FHIP1A, SLC7A7, ROR1, UQCRC2, ENSG00000228572, ZNF781, AC025219.1, SLC25A21-AS1, AC068768.1, BTG3-AS1, AC008667.3, MARCHF6, GNB5, ENSG00000248121, ENSG00000213543, AL136115.1, RAB3IL1, LEF1-AS1, PCDH7, ENSG00000268823, AL158196.1, LOC102723413, CD151,
DCP2, LIG4, LSM5, CHEK2P2, TLE2, NDST2, IDI1, MIR8083, ENSG00000270775, TET2, TMEM41B, VSNL1, HNRNPUL2, ENSG00000220804, GLIS1, KLHL17, ENSG00000273184, AC136475.8, SPPL3, SNRNP27, KIF17, LYN, KDM7A-DT, MST1R, LNCMB2,
PUS10, AC116025.2, MIX23, CIMAP2, ENSG00000204060, ENSG00000269458, FLRT2, CCHCR1, FBXW11, RPS6, RPS17, ACAT1, FAM47E-STBD1, AL022157.1, ALPL, EBF2, RBP1, KCNC1, ATF5, ENSG00000267737, NDN, AF127936.1, RNA5SP207, AC124283.3, IER2,
ENSG00000279510, ENSG00000235120, LEMD2, FXYD5, EXOSC8, RSPO3, RN7SKP68, TAP2, MEMO1, WDR25, VAC14, RPL36AP17, RAI2, CRYAB, PPARGC1A, NTF3, FAM50A, RPL32P26, TRMT10A, ENSG00000205622, LINC01562, MIR4999, ENSG00000281420, TEX13D, LOC124900429,
JUN, ENSG00000236773, ZNF254, AL592464.1, AP001107.2, PCYOX1L, IGHV7-34-1, GSK3B-DT, RCOR3, DDX47, THNSL2, CPXCR1, PIGG, IRF3, PPA2, AC005609.5, MCOLN1, CHGB, LRRD1, ATP6V1FP1, CHD1, SLC27A2, TCEANC2, SYT1, ENSG00000232599,
AC110792.3, NEK11, MYOCOS, NGDN, RNF138P2, LINC02517, KMT2C, DDX54, IGSF1, ENSG00000282381, ENSG00000265428, MTCL1, ENSG00000268580, HS6ST1, UQCC6, DDX46, ZNF816-ZNF321P, MIR4492, ENTPD1-AS1, ENSG00000229989, ENSG00000228393, DCPH1, SURF1, GCM2, MOSPD1,
ENSG00000259338, SYS1, ENSG00000254706, SBNO2, TRIM6-TRIM34, MROH5, SHLD3, CAMTA1, ENSG00000225122, C6orf58, COPS8, SARS2, SEPTIN2, BIRC6, ANO6, KCTD7, TRAJ4, ENSG00000261147, GLG1, AL031186.1, PRPF4, SF3B3, OR7E47P, LOC124904048, AKR1B1,
FAM110C, PRKACB, PUM3, ING2, ENSG00000253549, DCDC2C, RPS17P6, MAT2B, ALDH1A1, DNPH1, CD99P1, AC026803.2, TENT5A, ANKRD40, PCBP1, ENSG00000280675, MAML2, PHF5A, ATP2A1-AS1, CNKSR2, ENSG00000227836, ZNF726, APPL2, AL360157.1, AC112907.3,
AC114956.3, FBXL2, GABBR1, ENSG00000219627, RPS6KA3, PKD1P6, RN7SKP181, APOH, TUBAL3, PDSS2, ID1, ZFAND1, ANO3, EPG5, HYI, PYY, MIR4669, HEY2-AS1, INTS14, TOP2A, H2AC13, MAP2K6, HPN, ENSG00000267472, KIF13A,
AL138966.2, JUP, KLHDC4, MIR378D2HG, RUSC1, ELSPBP1, ORAI2, ENSG00000257199, ST13P12, TM4SF1, ENDOD1, AC130324.2, ZNF623, NPFFR2, CHCHD6, PARK7, ENSG00000280440, ARPP19, SNORA74D, ZC3H6, ENSG00000174715, MEPE, KCNG1, FERMT2, LAMA4,
FANCL, RBM4, RASSF6, SEPHS1P6, AC002310.4, ZBED4, NEK9, SSC4D, PNN, POU5F2, ENSG00000235347, ENSG00000279035, BAG6, ERAP2, FKBP4, ENSG00000280893, HIPK2, NEK1, ARL14EPP1, MLLT6, AL606970.1, QARS1, NAP1L2, LOC105376944, RNASEH2C,
RAD51AP2, ATAT1, ENSG00000268173, ENSG00000228274, GUSBP1, ZNF280B, FCGR3B, ENSG00000253434, HNF4A-AS1, RRAGC, ESS2, CPNE5, GAPLINC, ENSG00000226840, ENSG00000179994, ENSG00000259669, KIAA1614, ERC1, CASC2, AC074044.1, ZNF827, LIX1L, SF3B2, TMEM209, ENSG00000258186,
ENSG00000249330, CDC42SE2, CLCNKA, LRRC3-DT, ENSG00000260641, RYR3, ENSG00000227205, RNA5SP237, RNU4-2, CPEB2-DT, NOTCH3, JPH1, MORC3, ENSG00000234784, LINC01750, CDKN2AIP, ENSG00000261245, PCSK9, ZBTB10, ENSG00000245662, IL18R1, TATDN2, ENSG00000240063, ZNF497, AC116021.1,
ENSG00000214106, CD244, ENSG00000219391, ENSG00000214657, CCDC144NL, RTL5, ZFP69, ENSG00000248245, MBIP, C1QL3, PDRG1, ENSG00000215158, TUBB2A, H2AZ2-DT, PEAK3, PDE8A, CCKBR, MICALL1, HSPBP1, AC089987.2, ENSG00000230140, AC015908.3, TAF1A-AS1, ENSG00000280023, ENSG00000254333,
LINC03015, SFTPD, SMPD4, ARHGAP44, ENSG00000279412, TPM4, ANKRD33BP1, SCAI, ENSG00000229017, ENSG00000224312, EMB, KCNK9, DCUN1D5, SRSF7, SNHG7, DKK1, RNASE11, ANXA2, SCRIB, HMGN3-AS1, ANAPC7, RPL37P19, ARHGAP45, TIGD4, TMEM171,
DPCD, CPVL, CHIT1, DMAC2L, PRKAR2B, IL1RN, TSC22D1, AC125603.3, HSF1, LOC101929413, MIR4522, TCERG1L, ESCO1, HCLS1, RNF32, ARHGEF1, RNU6-362P, PTHLH, DHCR24, HSPB9, OSGIN1, KLHL24, SMURF2, SIKE1, ENSG00000251675,
ATP5MG, MT1H, POMT2, DMRTC2, ITPKC, C8orf33, RB1, FCER2, SPATA1, PPP1R12A-AS1, SNTB1, SEPTIN7P9, RP9, MIR3139, JAKMIP3, LOC105373220, DUSP3, RNA5SP379, IL36RN, CIAO3, ADAM15, PLEKHM3, AC090630.1, NADK, MED24,
TRIM3, ECT2, FAUP4, TREX1, CCL25, DPY30, CAMK1, NUP93-DT, XYLB, ENSG00000234323, NATD1, SNX12, CLYBL, ENSG00000216331, MIR4437, FPGT-TNNI3K, AL591623.1, LOC105376805, SLC37A3, RRM2B, CREBL2, C3orf18, DCBLD1, AC008567.2, RSPH4A,
POU5F1, CHCHD3, CREM, KCNE3, KCNN2, RNU12, LOC388282, HLA-DRA, PLEKHG4, AL451070.1, MAPK11, DTX2P1-UPK3BP1-PMS2P11, ZNF620, OPA3, CNNM4, ENSG00000245261, ENSG00000229567, ARL4A, SHC1, MIEF1, ZSWIM5, LOC105375589, BCAN-AS2, RIBC2, TMEM178A,
PTP4A1, MIR4638, MIR137HG, HIRA, ANXA11, RPS2P46, GRHL2, AP001063.1, AC008652.1, AL049840.4, FAM8A1, ENSG00000282718, ENSG00000250629, NKILA, DLD, ZDBF2, AMDHD1, ZNF142, MLKL, AC002563.1, CC2D1B, AC037441.2, ENSG00000268543, KIR2DP1, AL031587.2,
CYREN, ENSG00000262271, RAB17, NKAPD1, RTEL1, LOC102723971, GALNT7, ENSG00000257488, FMC1-LUC7L2, OTP, ARMCX1, ENSG00000235020, AL021878.2, RNU6-433P, PTPDC1, DDX11L17, AC010536.2, CTNNBIP1, ZNF688, ENSG00000270008, ENSG00000223965, ENSG00000124593, RSPO2, FETUB, ATP11A-AS1,
ENSG00000273485, RNU6-181P, P3H2-AS1, KRT8P3, SUGT1P3, KPNA4, AC015468.3, WDR41, INPP5D, CDKL1, ENSG00000280143, EVC, KCNT1, MMADHC-DT, MROH8, DPEP3, CD58, MIR4655, LINC02955, E2F4, CDC20-DT, TSLP, UBAC1, ADGRE3, CFAP54,
CAPZA1, BLVRA, DPY19L3, MOB3A, C6orf136, ENSG00000248503, TSPAN33, AP001893.3, AL360268.1, RNA5S8, CDK15, RNF144A, MEDAG, ENSG00000231916, ZBTB32, LMAN2, SLC25A5, MLLT1, TRIB3, NBR1, ENSG00000260882, HCFC2, ENSG00000223741, ANKRD27, ENSG00000269054,
CALHM2, SRP72P1, ENSG00000276494, ENSG00000267395, MT-CYB, WDR13, SIAH2, BOP1, ZNF510, EYA3, SCGB2B2, MIR3142, ZNF543, REXO1, AL157904.1, ENSG00000278773, ENSG00000249006, ENSG00000246323, ENSG00000256591, ANKHD1, FAM50B, CHERP, ATP11B, HECTD3, APBA1,
HECW2, AP3S1, MYO3A, AC027682.5, ENSG00000258941, CLDN4, EGILA, NAT1, POTEH, SNAPC5, ANKS1A, KSR1, F2, RAB6A, LEO1, AC034229.2, COPE, SLC7A6, MLLT10, PSMD14, NEUROG1, CD109, TOMM20, MIR3663, ENSG00000255730,
COL4A6, ENSG00000263809, WNT10A, RFESD, XKR5, ENSG00000272933, BAG2, TMPRSS13, MDGA2, AKAP19, LINC02944, ENSG00000275589, CHUK, WDR75, AC005332.4, RNF186, MAP7D2, CYP2W1, SGK2, IFT81, PEX26, LINC02154, KCNJ14, RNU6-112P, EMG1-1,
LRRC49, UROS, PIK3CG, ENSG00000204055, GPR161, MBOAT1, PAQR9-AS1, ENSG00000234494, RHOT2, POLR2G, ABCC11, AC011455.1, CTTN, RANBP9, ENSG00000259162, ATP8B3, BAG5, RBM19, RPS4XP20, ZSCAN31, ENSG00000254779, SHISA7, KRT7-AS, SOS2, ADA,
EIF3J-DT, AL357127.1, AC005280.1, BTBD18, MCM2, LINC00395, ENSG00000205794, INVS, ARHGEF2, CA1, LRP1, ENSG00000234076, PLB1, BCRP3, CLUL1, SORT1, RPS3AP54, ENSG00000260924, TARBP2, HSD17B1-AS1, ENSG00000228962, LYPD6, LINC00839, TDRD6-AS1, LINC02965,
FARP1, SNORA59A, AL139287.1, NADK2, SLC38A6, PRDX4, ASPG, AIMP2, LOC124902439, PKP1, ANAPC15, ENSG00000256237, AC046195.2, KIZ, HINFP, TRBV7-3, SIGLEC10, Z93930.2, ENSG00000245904, MIR34AHG, AQP10, MED16, GSK3A, AL132712.1, FBXL14,
ENSG00000271857, SUGT1-DT, PCDHGB4, STUB1-DT, SPATC1L, PARP9, MRPL4, ZNF655, NCKIPSD, RNA5SP323, JMJD1C, WASHC2C, ENSG00000253954, SUGT1P1, AC005021.1, AL390760.1, WDR81, UGGT2, ZNF638, CRYZL2P-SEC16B, PKN2, PRKD1, ZNF518A, TIAL1, KRT80,
LOC107984399, FP565171.1, CYB5A, AC246785.3, SLC26A4, GRIN2C, ATMIN, ENSG00000254725, RPS19, HRH1, ENSG00000250825, SIX5, ENSG00000234695, ENSG00000279243, ATF6, CFAP418-AS1, LHX1, ZNF853, LRRN4, LAMA5, MEX3C, ITGA3, PIGH, RGS9, SRSF1,
TP53AIP1, CASP8AP2, RNF168, SNORD50B, PLIN1, PIGBOS1, LOC122455340, GLYCTK, CTSL3P, ENSG00000272556, KIAA1755, PFAS, KIF11, CWC22, NUP50-DT, BORCS7, RIC8B, ADAMTS7P1, WDR33, ALDH3B2, APOBEC3G, SYPL2, BIRC2, RPS4XP22, TOX3,
ENSG00000279233, TRAPPC2L, ARSD-AS1, ENSG00000280285, ENSG00000158747, ENSG00000213999, ENSG00000168852, AFMID, CDIPTOSP, RBBP9, AC008741.1, KIRREL2, PDE2A, ENSG00000227436, MTSS1, KREMEN1, ENSG00000271538, CNOT7, LETM1, SLC25A37, HDAC7, MPZL3, VGF, POU2F1, EBF1,
ENSG00000241661, RING1, ILDR2, CYP51A1-AS1, ENSG00000265099, SNX2, ATP8B5P, AC120053.1, PROZ, RBFOX3, BCRP8, FSD1L, PRRT3, AL354919.2, ENSG00000232605, ABRACL, FLG-AS1, C11orf98, LOC101927993, RNF126, ENSG00000276528, NAA11, CIMIP6, CDK1, MRPS28,
RHOXF1P1, BTN3A1, DNM3, LOC105374308, EGR2, SDCBP2-AS1, GAS7, DUOX2, VIPAS39, ENSG00000259753, TGM1, RTTN, STPG1, IFT22, ACTN3, AP005264.1, AC011468.5, RNU6-1055P, EFCAB6-DT, ENSG00000231395, ENSG00000243304, ENSG00000258128, CDC34, TEN1-CDK3, ENSG00000276386,
PMEL, CWF19L2, DNM1P46, HTATIP2, FAM184A, ENSG00000281311, ZNF592, VAPB, PGRMC1, DPM2, PFKFB3, FZD8, ENSG00000250325, RWDD3-DT, POP4, OR8K4P, LOC100129616, SEC24C, ENSG00000176933, ING2-DT, SCO1, FBXL8, IRX1, LOC117779438, PAX1,
ZNF706, TUBB, ACTL6B, ENSG00000231409, AC098828.2, SMTNL2, ANKRD63, ENSG00000235910, PTGFRN, FKBPL, MCTS2, TTC29, PPP2R5C, AC090241.3, TOLLIP-DT, RNU6-246P, ENSG00000254547, PRELID2, RNF43, TANC2, PKNOX2-DT, ENSG00000259273, BOC, ZC3HC1, DERL1,
ENSG00000214646, ENSG00000219507, VPS26BP1, PLXNA4, ENSG00000271849, CLSTN1, ENSG00000234678, TMX3, UGT3A2, MTCL3, ADCY10P1, LIPT2-AS1, LOC105376060, RPS2P54, LINC02674, RESF1, SOWAHC, ERV3-1, EXO5, SARAF, ENSG00000244142, DPEP2, AC012313.7, ENSG00000231516, CCNYL6,
CDC20B, GABRR3, ZNF35, ENSG00000261424, AL162426.1, AC068580.1, ENSG00000255606, ENSG00000242759, ENSG00000279631, CNTN4, LOC124901859, DIAPH2, ENSG00000196096, RNA5SP256, LOC100130612, AC136469.1, TZMP1, KCTD18, RAB5B, AC005746.2, ENSG00000233836, RPL37A, ENSG00000283189, ENSG00000258082, GDPGP1,
CYP27B1, IGHV3-48, LINC00629, UPB1, PCGF3-AS1, LINC02029, AC093010.2, MVD, ENSG00000223986, ENSG00000249421, TAPT1, AL118558.3, ENSG00000231715, PIN1-DT, WASF2, LINC01902, AC245140.2, SOX8, TMPO, ENSG00000240429, SLC25A32, ZGLP1, APMAP, LRFN5, ENSG00000259717,
SHLD2, GPR83, COIL, RFPL3S, ANOS1, ARHGAP31-AS1, PRORSD1P, LOXL1-AS1, ZNF714, CT66, SH3BP2, KLC2, UCHL5, NRXN3, ZNF770, DNAJC13, RAB32, ENSG00000279809, NHERF4, NELFE, AL050338.1, RNU6-800P, BHMT, MYADML, ENSG00000233073,
ENSG00000266844, BBOX1, AL157955.1, RNA5SP152, ENSG00000279742, SLC49A3, ENSG00000257379, CHIC2, ALKBH2, PAICS, KIAA1210, F2RL2, ENSG00000271380, CMBL, ANKRD40CL, CIAPIN1, ENSG00000259461, LPIN1, Z92544.2, LNX1, ENSG00000272694, MAP3K20, INSL6, RPL34P13, CCND3P2,
NTPCR, CARD10, MPV17, HSPA7, MBOAT2, ENSG00000230641, CCNI, MIR583HG, KHDC3L, LINC01785, SPATA41, XRCC4, DHRS4L2, ENSG00000258384, ENSG00000238045, CBLB, RAB6C-AS1, ADCY3, AP001628.2, GDPD1, OXGR1, XAF1, CHPF2, LNC-LBCS, AFF4-DT,
VPS41, EDEM2, ENSG00000232380, HCN4, ENSG00000240416, CDCA2, TET1, AC064834.1, DHCR7-DT, B3GAT3, PUF60, MT-TH, KIF20A, FRMD3, ZNF44, AC114271.1, IFNG-AS1, LRP6, CARS2, ENSG00000272205, CAMKK2, POLK, ENSG00000250715, AC068987.1, LINC02659,
CPSF4L, ENSG00000228158, SERPINA1, S1PR1, RNU4ATAC9P, FXYD4, PTPN13, AC004825.2, LZTS3, LRRC58, NOP35P1, LRPAP1, FANCM, STK10, UNC5CL, VPS16, RASGRP4, SHD, ITM2BP1, LOC100505774, RIMKLB, ATR, SLC9A2, IRGQ, ENSG00000234193,
ENSG00000270619, CNTROB, NSRP1, KIAA0513, COX6C, FOXQ1, AC131235.3, ENSG00000283294, ENSG00000260900, CHKB, TEX36, AL080276.2, ODC1, NDUFAF5, ENSG00000236960, PON2, LOC124901995, AL035701.1, FLT4, HEXA, OIP5, CLSTN3, TMEM42, ENSG00000260992, ALKBH1,
TMEM216, AKR1A1, USP7P1, KLHL18, GAB1, NUFIP2, IDUA, KATNIP, ALG1L1P, AC135050.3, IFNA2, ZNF729, WEE2-AS1, VGLL3, DHRS4-AS1, SMARCE1P5, EML6, TCTN1, LLGL2, RPL34P23, AL133499.1, METTL16, PHF23, ASB7, MIR412,
RAPGEF4, MELTF-AS1, ENSG00000225746, ITGB3BP, PSMB6, ENSG00000255293, RPL21P80, ENSG00000251437, HMGCR, GDF5, LINC01550, ATOH1, MORF4L2, AC007686.3, LRRTM3, ABCB4, ZNF7, ETFB, SUPT7L, ITGBL1, C10orf90, ENSG00000197912, KCNH8, ENSG00000226644, CFAP299,
RN7SKP168, GAS1RR, AC093627.3, ZNF436-AS1, PRSS3P4, MFN1, ENSG00000225422, EFNA2, SNHG25, PBX1-AS1, ERICH6-AS1, ENSG00000248215, LOC124903852, ZBTB11-AS1, NPAS1, ENSG00000270591, CCDC87, ENSG00000204053, ENSG00000275585, AC015631.1, MC3R, FPR2, ENSG00000228121, NHEJ1, KRT18P15,
LIN7A, ZNF417, FAR2-AS1, MAGED2, SEC16A, PRPF39-DT, IQCK-AS1, ATXN7L3B, MGAT4B, RPSAP64, ARHGAP30, CFP, ZKSCAN2, ENSG00000258732, LASP1, CDHR2, ZNF180, NIN, PKD2L2, ENSG00000260549, SRP14P4, LOC124907890, POLG, ENSG00000263729, ENSG00000270347,
BRD9, MINK1, PUSL1, MIR211, LNCMB1, ENSG00000215023, PRSS16, ENSG00000227817, CCDC102B, UBQLN4, C2orf48, STAM2, GYPE, GALNT8, CD63-AS1, BET1, PDCD7, ENSG00000266824, MEF2A, FTH1, EYA2, HAUS2, VAC14-AS1, MAJIN, GNAZ,
PEAR1, ACSF3, RNU6-1000P, ENSG00000254433, HMG20A, ZNF235, SMPD1, NIT1, TRAPPC9, TBC1D3P7, QRFPR, AC026471.5, OST4, AL450344.1, ENSG00000218749, PATJ, TCIRG1, AC112236.2, RNU6-732P, REM1, ACBD3, PDGFA, ENSG00000261804, QTRT2, NPHP1,
ENSG00000253338, SLC25A21, SLC52A1, DNAAF11, TMEM191B, RDH10-AS1, PHRF1, AC026471.1, ALG5, SLC25A46, SLC25A22, CD4, POPDC1-AS1, PRKRIP1, ITGB1-DT, BDNF-AS, NOP14, MED4, FGF14-AS2, ENSG00000239523, TRMT10B, AL133467.2, TOPBP1, HELZ, EPB41L2,
DLL4, AL451127.1, HS3ST3A1, GET3, CSNK2A1, TRMT9B, CTNND2, ANGEL2, ABCC9, TRGV4, NACA, ACVR2B, RFXAP, ENSG00000231654, AC005999.1, TPST2P1, PHC3, SIN3B, COX8A, DCTPP1, ENSG00000276586, SUGCT-AS1, ENSG00000260899, LINC00877, GPR173,
RECQL5, NELL1, TRIM50, RNU7-156P, ENSG00000282870, MTMR12, RNU6-178P, NECAB2, TRIB2, ENSG00000259136, ENSG00000269737, SLITRK5, LRRK1, GNPAT, RPS14, RNVU1-23, RTL6, AURKC, FCF1, LOC124902727, EMILIN2, FN1, CAPN13, ENSG00000250645, LOC105370947,
AC112484.1, MORN4, PABPC4L, EZR-AS1, PHACTR3, ZNF408, NSMCE3, LOC93429, BCL3, UCP1, AC004832.4, MIR190B, CYP2E1, DNAJC1, ENSG00000118976, ENSG00000215237, RHEX, SNORA14B, ENSG00000124224, OFD1P17, RNU1-148P, PRMT3, PRDM6-AS1, NORAD, BCAS3,
SAR1A, TMBIM1, AC137834.2, LOC100422399, BHLHE41, ENSG00000253981, OR1E3, ZNF426-DT, RPL23AP23, SQLE, C9orf50, SYNPO, TBX15, USP34-DT, ENSG00000258017, WDR19, CTXN2, STIM2, ENSG00000278872, SDF4, PIERCE2, MIR200B, ENSG00000258704, AC087386.1, SPEF2,
PARN, ENSG00000259441, AP006587.1, SDC3, FLAD1, ENSG00000232024, LOC124902940, LOC105375743, ENSG00000255145, AC138230.1, LOC124904631, YJU2B, ARL5A, PTENP1, MRAS, LARP1B, ZNF512, AC005479.2, ENSG00000232794, KCNIP1, TMEM131, LOC124903098, AL390961.1, ENSG00000230097, AC017053.1,
RN7SL372P, NDUFB2-AS1, PDX1, VPS4A, ENSG00000235196, LINC01206, ENSG00000228437, RPS19BP1, LOC100533997, PLAAT2, ISLR2, DCAF12L2, ENSG00000279886, CCDC121, CENPK, NELFA, MT-TL2, MIR6853, ENSG00000263366, RBM20, PRKAB1, CDH3-AS1, ENSG00000241889, SNORA71D, ZNF790-AS1,
ZNF174, NPAT, ENSG00000261092, ENSG00000139656, LOC124900559, AC008993.3, RSBN1, SUCLG2-DT, LSM6, LGALSL, BABAM2, AKNA, LINC02915, AC104184.1, HYI-AS1, CENPE, ATP1A1-AS1, DDHD2, CATSPERQ, FGF18, LINC02889, RNVU1-22, ENSG00000255968, SFMBT1, C1D,
GRIN2D, ENSG00000270799, SC5D, RNA5SP499, TMEM9B, PRDM15, AC007673.1, ENSG00000272661, ARG2, LOC107986277, AC040963.1, ENSG00000227775, MAP4K5, ENSG00000260803, AC135050.5, NIFK-AS1, CCDC137, TMEM18, TALDO1, AL031775.1, C1orf54, BCYRN1, RAD17, AC007405.2, MAFG,
SLC2A11, MPPE1, DMXL2, PLPPR3, ELP5, PSMC1, UXS1, SYNE4, MIR6737, RPL7AP69, ENSG00000233664, C1S, STAG1-DT, ENSG00000279363, ENSG00000203546, IZUMO2, METTL3, B4GALNT1, SEMA5B, NEDD4, CCND3, DHX8, ENSG00000279708, RNU6-1262P, ESCO2,
FBLN1, AC116036.2, DYNLRB2, ENSG00000259609, CCDC144A, RPL7P3, ENSG00000220884, TIGD2, ENSG00000228801, CFAP58-DT, NOC4L, ENSG00000215464, SLC1A2-AS2, DNAJA3, ENSG00000251204, ENSG00000272145, SLC6A12, ENSG00000279460, LOC124907880, BOD1L1, FSCN3, PPP1R36, RAVER2, TMEM156, ENSG00000272400,
ENSG00000260910, ENSG00000260806, TRMT5, SSC5D, CLGN, BCL11A, RDH11, COMMD3-BMI1, ENSG00000234016, FOXP4-AS1, SRSF12, AMER1, LMO7, RTCB, GSTO1, C4orf54, BOLA3-DT, ENSG00000239503, DLGAP5, ENSG00000271002, AP001372.1, ENSG00000239556, NCR3LG1, ENSG00000274775, SNX5,
SIRT5, LOC729707, DCBLD2, RAB7A, LINC00479, ENSG00000257954, ENSG00000240562, HAUS1, RPL38, VWA8-AS1, ENSG00000224620, RTEL1P1, KDM4B, SLC7A5P1, SLC35B2, ZXDB, SNORA60, ENSG00000243993, AMOTL1, SLC14A2, ENSG00000264970, ZNF658, CCL16, GUCY1B1, MTCP1,
TMEM39B, H2BC8, ITGA5, PPP6R2, SLC2A8, CORO1C, EPPK1, FAM120C, FAM220A, PDE4C, ENSG00000256155, CYP1B1-AS1, CBR4, PITHD1, AC022973.5, PTPRN2, H2AZ1, FABP5P5, PPM1A, DNAAF5, ZNF221, ENSG00000267282, PLCB4, RASAL1, RPL23A,
MIR4520-2, ENSG00000182347, GPD1L, POLR3B, RN7SKP192, FCGR2A, TMA16, LOC107984948, ARV1, NUP58, ARFIP1, ENSG00000154874, PLAC9P1, ENSG00000265303, AK9, ENSG00000256913, AC074237.1, MED17, AL391069.3, LIG3, LINC01503, ENSG00000274798, ZNF34, LOC644169, CCM2L,
SLC39A14, ENSG00000224418, ENSG00000279015, RPL7P7, RN7SL342P, ENSG00000273472, DDX18P3, SLC44A4, ENSG00000177337, SH3PXD2B, ENSG00000253798, ENSG00000245059, ARID5B, TMEM175, ENSG00000248993, LRRC26, XDH, ENSG00000255819, LOC105372710, AC013509.1, UPP1, RPS10, B4GALNT2, FRG1CP, ENSG00000268140,
PNMA2, MIR4746, MICA, ANKFN1, DBIL5P, ABI3, DDX27, ENSG00000237643, RPRD1A, IMMP1L, HECTD4, HJV, ZNF639, MEF2C, ZNF625, ENSG00000261265, ENSG00000255091, VTI1A, ENSG00000234352, CARD8, CACNA1F, ENSG00000254678, MRPL47, IL16, TSC22D1-AS1,
COMMD2, ENSG00000241946, TRAPPC8, ENSG00000214832, SGIP1, MLECP1, ENSG00000243024, RGPD4-DT, TMEM91, VDR, KNCN, SLAMF7, AL512604.3, HIPK1-AS1, AC116348.1, HPX, MTUS2, PTBP1, GDI2, DENND3, ENSG00000267422, CCL2, THEMIS2, ENSG00000272617, AC020915.1,
ENSG00000230731, CCT6P3, ENSG00000213997, PAQR6, SLC22A16, ENSG00000226477, ZNF521, FAM90A10P, RPS2P33, TRIOBP, RNF6, HSPE1, ENSG00000273784, LOC112268411, ENSG00000270761, MIR132, ENSG00000274099, POPDC3, VRTN, AC008569.1, IFRD2, GMDS-DT, CPM, MCPH1-DT, ENSG00000224728,
SNORD3H, ENSG00000279322, URI1, ENSG00000283108, SCN2A, PRIM2, OAT, SGTB, CREB1, RRP1, MIR124-2HG, RPL22L1, SP1, ERC2, CAMKK1, SCN5A, ENSG00000270705, FAM177B, ATXN1, FN3K, ZNF776, RARB, LOC101060042, TRIM41, ENSG00000232497,
RB1CC1, COX16P1, RPL23AP40, LOC124905092, LOC124903031, SYNGR4, TBX20, ENSG00000259238, PAXBP1-AS1, AP001596.1, AC092295.1, DMTF1, ENSG00000218418, BRD7P7, MIA2, ENSG00000280291, SORCS1, Z99943.1, SERP1, ENSG00000259205, BLM, OPLAH, AL356019.1, SYBU, PACRG,
LINC00654, CLEC2A, CDH23, CALCRL, TSGA10, ENTR1, ENSG00000259418, RAB35, NEO1, TAF5L, UBE2Q2P7, ENSG00000229473, GTF2F1, TUBB3, AL450992.1, TMEM248, MIR4448, MAP7D1, PPP1R3F, AC093620.1, TMEM200C, IPO4, TNFRSF13B, ZFHX2, STX7,
RHOG, UBE2D3, SVIL, AC098934.4, LENG9, LINC02064, SLC39A10, ENSG00000253964, CTH, DCTN3, ENSG00000241026, LUC7L, NOC2L, KIAA1671, ENSG00000279865, AC007861.2, PTPRB, BHLHA15, RAB29, TMEM243, AP002428.1, LINC02014, PANK1, ENSG00000244541, AC108025.1,
ENSG00000276229, CCDC71, ENSG00000184012, HDHD3, GSTA4, ENSG00000232196, C1orf174, TAF11, USE1, ATP5F1E, PCSK6, KTN1-AS1, G6PC3, C17orf58, CHPT1, SIRT2, CERKL, LINC02245, SMIM29, MIR4717, ZNF219, ZNF30, PTRH1, ENSG00000248626, PEX12,
TPRKB, IGSF9, ACAP3, ENSG00000264245, MARCHF6-DT, EPHA1-AS1, LOC101928499, AHSP, ENSG00000279719, ENSG00000251689, LOC105371773, RALA, ENSG00000279539, SAMD8, ALDH1A3, NHP2, CIAO2A, B3GLCT, TMEM132B, UAP1, UBE2V1P4, CCNH, ORAI1, SPECC1L, LINC02791,
GP6, LOC100129923, DCHS1, OSM, KAZALD1, LOC105371734, DLGAP1-AS6, MORN2, DCAF11, ENSG00000261595, CCT5, SDSL, HAS2, LOC124902062, AL021707.5, CD1D, PIK3R5, TEAD2, LOC105371240, SETD2, NFIA, ENSG00000259459, ENSG00000225741, SLC38A4, MIR9500,
GMFB, ZNF233, NDUFA13, FAM86C1P, GALNTL6, CCDC86P2, ST3GAL6, MIR193BHG, AL358472.3, SLFN12L, AC008875.1, ENSG00000270607, FOLR1-AS1, CCL3L3, TRIM37, ATP1B1, ST8SIA5-DT, ENSG00000237864, TRAC, NEUROG3, LOC105372705, ENSG00000262141, ENSG00000280006, AC069209.1, PPP2R5CP,
ENSG00000272195, ZC3H12A, ENSG00000260927, CD226, ANXA2R, CLOCK, ACAA2, WDR87, MIR6835, SH3BGRL, ENSG00000256861, MC5R, AC034226.1, AL139286.2, EPHA10, CYP4F11, PCYOX1, TWSG1-DT, EXOSC4, ATIC, LRRTM1, TTC28, LOC101928053, RNU7-182P, ENSG00000261054,
MYL12-AS1, MIR5689HG, AL117335.1, RGS14, TK2, HACD1, PCGF3-AS2, TMEM196, ABAT, MED11, AC003070.1, SLCO2B1, ENSG00000213279, LOC101927468, NAXD-AS1, VTRNA1-1, LOC101930276, PCDH8, HLX-AS1, BOLL, EDRF1-DT, HYMAI, ATP5MFP1, ATE1, ENSG00000234332,
ENSG00000217825, CLIC4, HAGH, ZC3H15, MUC12, GRHL1, NEMP2, ANKRD53, TPCN2, ABHD14A, CEP162, ICE2, NKAIN3, MNX1-AS2, TAGAP-AS1, ENSG00000261575, CZIB, BCAP29, DNAAF8, ZDHHC14, LOC124902828, GKAP1, LOC124904890, MOB3B, MIR155HG,
RAD51C, SLC12A7, SRGN, ENSG00000239828, NDUFS4, AC012615.4, PYCR1, AP001178.1, AC026368.1, AL162231.2, AQP6, AL359878.1, GLT8D1, ENSG00000250910, DQX1, BX640514.1, RNY1P3, ENSG00000227438, C1orf52, HTR3A, ENSG00000231513, ENSG00000273062, NBPF12, PRR13, PTGER3,
DDB2, NAA10, DAGLA, KRT8P36, CD68, RNY4P36, ALMS1, ENSG00000249650, ANKRD34A, TTC39A, LINC03016, B4GALT1-AS1, PTMS, AC133540.1, DPYS, MIR3190, CDK2AP2, TRIM38, WNT5B, ENSG00000275011, SOX9, ANKS3, RN7SKP152, XRN1, CYB561D2,
TRIP11, HEBP2, TMEM101, ESRP1, ENSG00000255093, ENSG00000234489, MIR548XHG, STXBP5, CHEK2, HS3ST4, ENSG00000213297, PJA1, H2BC26, DCAF16, UBE2D2, ENSG00000238225, ARHGAP15, HNRNPH2, AC096536.2, RABGAP1L-DT, RNA5SP283, LOC105369147, SLC35E3, ENSG00000234315, MAN1A2,
LAP3, PIAS4, MARCHF8, BCL2L1-AS1, FOXRED2, FLJ13224, RPH3AL, SLC37A4, ENSG00000256681, SNRNP70, RALGAPA1P1, RTBDN, EPB41L4B, ENSG00000225981, MCF2, PGLS, LINC03107, RN7SKP151, PCDHB1-AS1, MAP3K7, MIRLET7IHG, HNRNPU, AC080038.2, RNU6-917P, EIF2S3B,
SMCR8, CNNM3, AL049555.1, VANGL2, NXPE3, NUS1, AMZ2, MIR7977, RAI1, ENSG00000261002, ZNF571-AS1, ZWILCH, ZNF835, ENSG00000178636, SLC38A9, SLC35D1, BACE2, AGTR1, MKI67, HMGCLL1, PPP1R13B, DDX24, RBMXL2, CEBPD, GSTM2,
FGR, ENSG00000230216, PAGR1, AC104695.4, ENSG00000274481, GPR78, CIITA, ENSG00000228543, CRISPLD1, ENSG00000279381, ENC1, AC090607.5, AC011374.1, ENSG00000226239, RPS2P6, LCP2, ENSG00000251273, ENSG00000280127, ENSG00000237953, AP000722.1, ENSG00000276991, LINC00609, SLC27A1, SBF2, VSX1,
H2BC4, CDONP1, AC135782.3, TFRC, AC093382.1, LOC400026, PNPLA7, DDIT3, LINC01574, ENSG00000253445, NUDT13, CAVIN2, LOC101928389, ENSG00000250299, SLC47A1, AL583722.2, EREG, TBX6, ZFR, GALR1, CLIP1, MIR4441, SHE, LOC100129434, CAPN2,
MFN2, LRRC8B, LINC00906, AC113615.1, PEX2, TMPOP2, PNRC1-DT, ENSG00000227671, ENSG00000259924, DDAH2, ZNF311, NPEPPSP1, AC012322.1, LINC03025, ADAMTS10, NOL7, DUSP19, E2F8, PDLIM5, ZNRD2, DICER1, FCAMR, POLR3F, SPEN, ENSG00000269471,
TRGV5P, BMP8B, BACH2, CPA6, ENSG00000283269, MAP1S, AL031714.1, CDK17, ENSG00000232736, ARL2, LOC105373757, ACBD7, GMCL1, AC009961.1, MAFK, FAHD2B, AC010504.1, HDAC11, RRAS, GFRA1, CRYBB1, ARHGEF12, AL009181.1, LYL1, ENSG00000257830,
ENSG00000272710, COX6A2, ZNF28, PPP4R2, PTS, FBP1, BMS1P4, HSD17B14, RNF8, DNAJA2, ENSG00000250592, ZNF589, TDH-AS1, PIH1D2, NEFHP2, CARD19, AC010768.4, CPTP, NABP2, WRAP53, KCNN3, GLIPR1L1, LOC101929297, NTRAS, MRPL14,
CORO1A, TRIM67, AL359397.1, PDZK1P1, STAG3L4, ENSG00000188280, DNHD1, AOC3, CACYBP, CORO2B, AC008738.5, PARP1P1, ENSG00000274832, AL603839.2, MIR4766, ENSG00000253569, SYT14, KATNAL1, SLC13A5, ICMT, CSTB, CACNA2D1, RNU1-22P, AQP8, RMRP,
ENSG00000232050, AP000821.1, ENSG00000213467, ENSG00000261029, MIR3646, LSM7, DYNC1I2, CENPN, IER5, MIR4661, ZNF804A, LAT2, BAIAP3, SLC41A3-AS1, MIR3143, AMIGO1, SSH2, ENSG00000259867, MRPL48, ENSG00000224680, HNRNPA2B1, LOX, SUSD3, DNAAF19, AL109945.1,
SNX15, SLC25A36, ENSG00000223478, KLK11, RPL35P5, NPPB, LDHB, APRG1, LINC02550, FGF2, IGLV3-9, C2CD4A, MRC2, AC092745.1, NR1I3, ENSG00000213730, CPA1, AC127522.1, AC018553.1, PRICKLE1, CTAGE1, LRRC17, RPL3L, SAMD14, GPR21,
ZBTB8B, ENSG00000250900, AC134043.2, CARHSP1-DT, ELOVL3, ENSG00000258446, TECPR2, TMC8, TCERG1, EFNA4, NSMF, ZNF300, ENSG00000237987, MRPL45, TENM4-AS1, C1orf87, HGD, KLF17P2, RNASE10, GNB3, ENSG00000258233, ENSG00000196605, PCGF2, PIK3C3, BRI3BPP1,
ENSG00000182109, MOCOS, PDZD4, BORA, RNU6-1160P, PLTP, ENSG00000176243, LMBR1, VASP, GJD3, EXOC6, AC127024.5, MAPT-IT1, MIR532, MRPL39, TRAPPC13, TMEM185A, ENSG00000178882, CCNG2, LINC01191, NUDT4, AURKB, ITPR1-DT, FBXO31, RN7SKP273,
EXT1, ENSG00000244573, ENSG00000258048, CENPC, IL17B, SIRLNT, CPNE6, AKTIP, AL513320.1, ENSG00000271385, PYROXD1, RN7SL237P, BTG3, HECTD2, LINC00942, FKBP9, LINC02693, ENSG00000251516, RN7SKP92, ZNF230, ENSG00000259084, KCNC4, LOLI1, PHF21A, FOCAD,
CERT1, LOC105371559, CDCA5, ID3, FMNL1, NUDCD3, RHBDL3, TMEM80, CTNNA3, AC044839.2, AC007563.2, ZNF669, C15orf61, ARL15, LINC01964, ENSG00000259848, PAFAH1B3, SLC25A3, COPS7B, TMEM150B, FBXO44, HDGFL3, ERVMER34-1, CLVS2, IPO8,
JARID2-AS1, ZNF407-AS1, AC018904.2, AL121890.3, ATRAID, FOSL1, CCNYL1, METTL9, AC025822.2, ENSG00000272455, AL020996.1, PLEKHH3, SEMA7A, ENSG00000226747, MLC1, SUN2, ENSG00000279083, ZNF473, RNA5SP175, AC087623.1, SYT9, SLC7A10, OPA1, NIPSNAP2, ZNF160,
ARSK, LOC100287808, CALM1, KIF13B, SERPINH1, SLC39A4, LINC02864, MIR202HG, PKD1L1-AS1, MIR3912, RPAP1, INIP, MRLN, AGTPBP1, SAR1B, TNS1-AS1, LOC101927822, LINC02363, RBM14-RBM4, KCTD2, TARS1, FBXO22, RNU6-744P, AC018541.1, MIR647,
TMEM245, MIR365BHG, TRAPPC10, ZNF57, ENSG00000231154, ENSG00000249129, AC006116.10, CGNL1, SP2, GINS1, BNIP2, EEF2K, LRATD2, AC233992.1, LMBRD1, SRSF8CP, UBOX5-AS1, AC092746.1, ENSG00000267446, ENSG00000268455, KANTR, ENSG00000279123, LOC124902847, RPS2P32, SLC2A4,
AC025271.3, DKKL1, CNTRL, PDXDC1, TEKT5, CCDC93, SFPQ, SELENOO, ENSG00000236643, AL031600.2, RAMP2-AS1, ENSG00000226054, ENSG00000237753, LINC02930, MGARP, AC068987.2, ADORA3, MIR301B, RNA5SP21, ZNF862, ZSCAN9, RANBP3, ENSG00000236751, EXOC3, AP2A2,
TYMP, OTUD7A, CLNS1A, PNPO, TMEM208, ENSG00000234261, ADORA1, ENSG00000228799, MT1A, AC008761.1, ABCA1, AC005304.2, LINC02945, ATG9B, LINC00244, MANEA-DT, SLC22A12, LZIC, LINC01929, AL591222.1, DIAPH3, MTFP1, GCC2, ADCK2, ADAMTS3

Factor: TRIM28 (tripartite motif containing 28)
